# SARS-CoV-1 Infection

Organism: Homo sapiens
Source: Harmonizome dataset Reactome Pathways 2024
Set type: pathway
Association: protein-pathway associations from curated pathways
Measurement: association by literature curation

Genes (143):
ITCH, ST6GALNAC3, ST3GAL4, PSMC6, RPS25, BCL2L1, UBA52, TRIM25, MGAT1, GSK3A, CANX, PARP4, CASP1, RPS19, RPS24, RPS16, RCAN3, CHMP2B, UBB, RIGI, KPNB1, KPNA2, MAVS, UBE2I, GALNT1,
ST3GAL3, RPS17, NPIPB3, CTSL, RPSA, SMAD4, IRAK2, GANAB, YWHAQ, SIKE1, RPS8, RPS14, TRAF6, SERPINE1, IKBKE, BECN1, ST3GAL1, RPS4Y2, NPM1, CHMP4C, RPS4Y1, PARP16, UVRAG, SMAD3, RPS11,
RPS12, RIPK3, RPS7, RPS4X, FKBP1A, RPS27, YWHAZ, CHMP2A, NFKBIA, YWHAE, VCP, ST3GAL2, CHMP4A, RPS20, MOGS, PIK3R4, NMI, RPS10, TKFC, PDPK1, BST2, RPS13, RPS15A, ST6GAL1, RPS3A,
PARP6, STING1, DDX5, YWHAH, FAU, RPS15, ST6GALNAC2, IFIH1, YWHAB, SFTPD, RPS28, RB1, YWHAG, SP1, PARP10, TLR7, TRAF3, PIK3C3, IRF3, RPS29, PCBP2, NFKB1, PALS1, EEF1A1, RUNX1,
CHMP6, TMPRSS2, GSK3B, RPS2, ZCRB1, RPS27L, PARP14, MAP1LC3B, PYCARD, PPIA, CAV1, CHMP7, ACE2, RPS18, PARP9, SUMO1, RPS6, RPS3, PARP8, TBK1, PKLR, PPIG, SFN, RPS5, ST6GALNAC4,
NLRP3, VHL, RPS21, HNRNPA1, RPS9, PPIB, TOMM70, CHMP3, RIPK1, UBC, EP300, PPIH, RELA, RPS23, RPS27A, RPS26, PRKCSH, CHMP4B

Link: https://reactome.org/PathwayBrowser/#/R-HSA-9678108
